nhr-2 (Nuclear hormone receptor family member nhr-2)
Caenorhabditis elegans, TransmiR v3, ChIP-seq

Level 1: binding at a predicted promoter (22):
- cel-mir-1
- cel-mir-1829c
- cel-mir-239a
- cel-mir-249
- cel-mir-35
- cel-mir-36
- cel-mir-37
- cel-mir-38
- cel-mir-39
- cel-mir-40
- cel-mir-41
- cel-mir-4812
- cel-mir-51
- cel-mir-54
- cel-mir-55
- cel-mir-55b
- cel-mir-56
- cel-mir-794
- cel-mir-795
- cel-mir-8192
- cel-mir-8207
- cel-mir-87
